Relations of Homo sapiens C6orf163 in curated interaction databases, through Pathway Commons

C6orf163 interacts with FBXL13 (BioGRID) [PMID 29348145].